Relations of Homo sapiens GPX3 in curated interaction databases, through Pathway Commons

GPX3 interacts with AGPAT1 (BioGRID) [PMID 33961781]; CCR1 (BioGRID) [PMID 33961781]; TP53I3 (BioGRID) [PMID 22461624]; UBQLN1 (IntAct/BioGRID) [PMID 25416956].